Organism: Rattus norvegicus
Source: miEAA, GO Annotations indirect mature

microRNAs (9):
rno-miR-383-5p rno-miR-30a-5p rno-miR-30c-5p rno-miR-9a-5p rno-miR-338-3p rno-miR-29a-3p rno-miR-101a-3p rno-miR-190a-5p rno-miR-124-3p

microRNA set: endocrine pancreas development (GO:0031018)
